# Infantile neurodegeneration-progressive spasticity-intellectual disability-white matter lesions syndrome

Organism: Homo sapiens
Source: Orphanet rare diseases and associated genes

A rare genetic neurological syndrome of variable severity characterized by progressive spasticity affecting predominantly the lower limbs. Most patients manifest global developmental delay, moderate to severe intellectual disability and white matter abnormalities in infancy complicated by variable features including seizures, episodic respiratory failure, joint contractures and ocular problems. Some patients have normal early development until later childhood followed by regression in motor, cognitive and language skills over time. Some patients manifest only spastic paraplegia.

Associated genes (1):
- HPDL (4-hydroxyphenylpyruvate dioxygenase like): disease-causing germline mutation(s), PMID:33188300

Identifier: ORPHA:641353
Parent terms: is a Rare syndromic intellectual disability without multiple congenital anomalies/dysmorphic syndrome
